Organism: Homo sapiens
Source: LncTarD

Positively regulated targets (2):
- MYC (MYC proto-oncogene, bHLH transcription factor): Gastric cancer, interact with protein, cell proliferation(+);cell invasion(+);cell migration(+);apoptosis process(-); Colorectal cancer, interact with protein;RNA stability, cell growth(+);cell proliferation(+); PMID 34196212, 31375671
- IGF2BP1 (insulin like growth factor 2 mRNA binding protein 1): Gastric cancer, interact with protein, cell proliferation(+);cell invasion(+);cell migration(+);apoptosis process(-); PMID 34196212

Regulator (lncRNA or gene): GLCC1 (FERM, ARH/RhoGEF and pleckstrin domain protein 1)
